Gene group: Risc loading complexes (RLC)
Species: Drosophila melanogaster
Database: FlyBase gene groups
Identifier: FBgg0001550
Child terms with annotated genes: Sirna risc-loading complex (siRLC) (3); Alternative sirna risc-loading complex (aRLC) (3); Mirna risc loading complex (miRLC) (3)

Sirna risc-loading complex (siRLC) (3):
AGO2 Dcr-2 r2d2

Alternative sirna risc-loading complex (aRLC) (3):
- AGO2 (Argonaute 2)
- Dcr-2 (Dicer-2)
- loqs (loquacious)

Mirna risc loading complex (miRLC) (3):
loqs, Dcr-1, AGO1
